Compound: dexamethasone
Species: Homo sapiens
Database: DSigDB
Evidence: PubChem bioassay activity

Targets (4):
- CFTR (CF transmembrane conductance regulator)
- AR (androgen receptor): Potency 0.0078 uM; Ratio Potency (uM) 1.92854 uM
- NR3C1 (nuclear receptor subfamily 3 group C member 1): Ratio Potency (uM) 0.00378085 uM; Potency 0.0158 uM
- NFE2L2 (NFE2 like bZIP transcription factor 2): Potency 0.0046 uM; Potency 0.0052 uM; Potency 0.0065 uM; Potency 42.1632 uM
